Cavia tschudii: curated Gene Ontology annotations
Source: UniProt-GOA
Evidence codes: ISS sequence or structural similarity

melanosome organization (biological process, GO:0032438)
- APOE (Apolipoprotein E): involved in, ISS

extracellular exosome (cellular component, GO:0070062)
- APOE: located in, ISS

extracellular region (cellular component, GO:0005576)
- APOE: located in, ISS

extracellular vesicle (cellular component, GO:1903561)
- APOE: located in, ISS

multivesicular body, internal vesicle (cellular component, GO:0097487)
- APOE: located in, ISS
